# phosphoribosylformylglycinamidine synthase activity

Organism: Escherichia coli K-12
Source: Gene Ontology annotations
Aspect: molecular function
Evidence codes: IBA biological aspect of ancestor; IDA direct assay; IEA electronic annotation; IMP mutant phenotype

Catalysis of the reaction: N(2)-formyl-N(1)-(5-phospho-D-ribosyl)glycinamide + L-glutamine + ATP + H2O = 2-(formamido)-N(1)-(5-phospho-D-ribosyl)acetamidine + L-glutamate + ADP + 2 H+ + phosphate.

Genes annotated directly (1):
- purL (phosphoribosylformylglycinamide synthetase): enables, IDA PMID:2659070; IMP PMID:6343356; IEA; IBA

Identifier: GO:0004642
Parent terms: is a carbon-nitrogen ligase activity, with glutamine as amido-N-donor
